abnormal skin morphology
Mus musculus (genes given as human orthologs), Harmonizome dataset MPO Gene-Phenotype Associations

any structural anomaly of the membranous protective covering of the body (Mammalian Phenotype Ontology, MP_0002060)

Link: http://www.informatics.jax.org/searches/Phat.cgi?id=MP:0002060
Set type: phenotype
Association: gene-phenotype associations from phenotyping studies of knockout mice
Measurement: association by various assays depending on phenotype

Genes (635):
KRT9, ATE1, SYNE2, EBP, LRP6, OED, MEFV, HSPG2, CALCRL, PTCH1, RBL1, E2F4, GFRA1, ERRFI1, PRSS8, DCN, ERCC6, IFNE, SUFU, RUNX1T1, CDKN1A, ANGPT2, CERS3, HPS6, LAMA4,
PARP1, APC, SHANK3, FES, CTSA, FGF10, SCG5, IRF6, ADM, ATP7A, NFATC1, KCNJ1, RASIP1, NCOA6, TNXB, TWIST2, GADD45A, CDK11A, UROS, CISD2, FLT4, CCBE1, ATOX1, PKD1, ITGB5,
BLMH, ITPA, ANK1, LACTB2, SLITRK5, BIRC6, EGFR, HOXB8, FN1, IL36RN, F3, FGA, CDKN2A, PLCD1, SPAG9, RAB38, FECH, ALAS2, NPRL3, COL17A1, FH, LMX1A, NAGLU, ACP2, GRHL3,
PIK3CG, ADAM17, ITGA6, PTGDS, GPR4, F2, PKP3, HLX, PDCD10, PDGFB, JAK2, SFN, MAPK14, KLF1, EAF2, TNFRSF1B, GFRA2, CEBPE, SLC40A1, PTGS2, NR1H2, FBN1, SLC25A37, HMGN1, PROS1,
MMP14, DBT, ASIP, CBS, SOD2, PLVAP, RO60, RB1, TRPV3, HSPA5, TBXT, HPGDS, SPINK5, SOS1, RASSF9, TULP3, LMNA, BDNF, PNN, FBXO45, ABCG2, GNAQ, FBLN1, CTNNB1, PRDM6,
IL1RN, DSE, TFRC, ESR2, PORCN, ARAP3, MAP3K1, E2F1, TMPO, BRCA1, PCCA, RYR1, SC5D, TFAP2B, BRD4, EMILIN1, YY1, KIFAP3, ZFPM1, GRK2, MPV17, PPP1R13B, KRT14, PDS5A, FBLN5,
AVPR2, PSTPIP2, RPS20, ERCC3, AURKB, HELLS, SYT7, OCA2, PRDM8, FST, PAQR3, POU2F3, MYO7A, PPARD, CHRNG, SPEN, CD109, ATP2A2, SLC39A2, SLC24A5, ZFP36L2, F5, POLB, RAD23B, ELOVL4,
TYR, LAMA3, RAG1, NFE2L1, GALNT3, TOM1L2, SLC4A1, RGN, FOXN1, HIRA, GATA4, MYO6, KRAS, CASP14, HBEGF, RELB, LYST, ITGB1, NPM1, PLCB3, PDGFC, PRMT2, KLF6, PPP1R15B, PFN1,
IKBKG, NFKBIA, LPL, SLC11A2, IL22, EDARADD, MIR205, BARX2, NEU1, TBK1, PLCL1, GJB3, SLC16A2, SCNN1G, FAS, RNF8, MAPK9, SOX18, PDGFRB, SOAT1, AGO2, NFKBIZ, TMOD3, EDNRB, ASS1,
HR, LRIG1, SOX10, RINT1, DEGS1, BUB1B, SPTA1, PCK1, TMEM79, BRAF, TIE1, RAMP2, PAXIP1, EVPL, RB1CC1, BLOC1S3, RAB27A, TNF, KMT2A, PSEN1, ERCC1, TRIM71, TMC6, CTSE, CYP27B1,
DSG4, FERMT3, RAB23, MIA3, PLK2, RIPK4, EFEMP1, EDA, OXR1, HPS4, JUP, PINX1, SLC39A13, FGFR2, GJA1, SLC30A4, CBL, STAG1, OTC, KRT2, TRAF6, SLC20A1, WNT7A, KRT71, AP3B1,
KIT, ALX4, ZFPM2, KRT76, SLC12A1, MORF4L1, TBX1, LMO4, TFPI, CBX6, ZNF148, KRT10, CDH5, CDH1, SELP, COL3A1, PLEC, FREM2, MAP2K4, ABHD5, TMPRSS6, KL, ILK, PTGDR, PDPN,
PTPN6, CBFB, NSDHL, NDUFS4, PKNOX1, RIPK1, GNRH1, TPH1, MDM2, ITGB4, MSH2, ABCC6, SOCS3, RPL27A, ST14, EN1, RECQL4, AEBP1, SNIP1, LAMC2, ACD, ABCA4, FRAS1, NQO2, PBX1,
GATA1, FOXP3, PTGES3, MYH11, GNA11, NTF4, JDP2, GAB1, RELA, AKT1, SP6, NCF1, SHH, THBS1, CDC42, FSHR, RPGRIP1L, KRT5, MED31, ELOVL1, POLH, PLOD3, RARG, IGF1R, CRIM1,
KSR1, PTGER4, JAK1, ERP44, ALOX12B, DDB2, FGF23, PTPRB, DKC1, HK1, IL17RA, AIP, BHLHE22, COL1A2, CLEC1B, NOTCH2, MME, HOXA13, PPARA, LDLR, MAEA, CST6, CLDN1, POLD1, PDGFRA,
RUNX1, ELOVL3, CLIC4, JMJD6, GTF2IRD1, TNRC6A, ATR, SOX21, RAPGEF2, FGF9, BCL11B, VDR, P4HA1, ERCC2, MECOM, KEAP1, COL5A2, HPS5, PTHLH, IL17RE, SOCS1, EDAR, SLC27A4, SNAI2, RXRA,
FASLG, PRKCA, IRF2, FIGN, IL17C, WDR37, MSH6, COL7A1, MECP2, DOCK7, MYB, KDF1, FLG, CTSV, GNA13, KRT16, TSC2, CASK, CUL4B, SHARPIN, ROCK1, PAK4, YBX1, ZMPSTE24, TTC7A,
GCNT2, MAPK8, RUNX2, TSC1, MTA2, SENP1, SMAD7, LORICRIN, TP53, CREB3L1, SGPP1, HTT, PRKCH, OVOL1, ARID3A, ERCC5, ORAI1, TPH2, FERMT1, LBR, ICMT, LUM, DPT, ERN1, ZDHHC13,
WDR1, C8orf44-SGK3, PDS5B, RABGEF1, HPS1, PDX1, TP63, PTCH2, TWF1, HOXB4, GFI1B, SLC9A1, LSR, TGM1, LAMB3, TAL1, ARRDC3, MCOLN3, LEF1, CAMK2A, FKBP1A, TRAF3IP3, SMN1, MAPK7, CD47,
DST, TNIP1, STAT6, NFE2, CD19, SCN11A, NEIL1, USP4, GRM1, CREBBP, HAP1, NF1, ALOXE3, GBA1, KRT4, ADAMTS20, DNM1L, B4GALT1, TRAF3IP2, DSC1, BRD1, ASPRV1, LMF1, EPO, JAG2,
SLC45A2, RAF1, TCF21, KRT1, MITF, POU3F2, AEBP2, LPAR4, TLL1, TAB2, BGN, PAX3, ASL, CD44, TREML1, RHBDF1, PNPLA6, MAPKAPK5, ASB1, TNFAIP3, CEBPB, TCF15, ZDHHC21, CEBPA, DUSP1,
LHX2, DSG3, AQP2, SOCS2, LMO2, KAT6A, MLH1, CHUK, GSC, COL1A1, POU2F1, ADAMTS2, DOP1B, MAP3K11, SLC4A4, KITLG, LOXL1, MPZL3, GNAS, MEIS1, ZMIZ1, TGM3, ELP1, NCOR1, NQO1,
FLVCR1, COL5A1, MTA1, GSTP1, TGFA, SNAP25, XPC, BLM, ASCL1, CLDN7, KRT6B, PBK, DGAT1, XIRP2, SLC19A1, CRKL, TNK1, PAK1IP1, CYP26B1, ZAP70, GRIP1, ERCC8, FREM1, RPS19, RASA3,
SCD, GRHL1, CAV1, NTRK1, MGAT1, PLOD1, KLF4, NSUN2, IL22RA1, CYLD, PPP1R13L, SAV1, CACNA1S, CHD2, DIAPH1, IKZF1, MC1R, DLGAP3, MYO10, DBI, MYO5A, SREBF2, CYP7A1, XPA, LIG1,
APOE, FADS2, GLI3, OGN, PPIB, THBS2, BRCA2, CD34, FBXW7, HSD3B7, LOX, ITGB2, PPM1D, ENPP1, ELOA, MYBL1, PRKDC, PLAGL1, CDSN, ABCA12, PTGS1, ATP2C1, CRH, ITGB3, EGR1,
TNFRSF1A, DGAT2, MDM4, GJB6, AHR, XBP1, SPINK1, E2F2, LEP, CTLA4
